# Immunodeficiency with factor I anomaly

Organism: Homo sapiens
Source: Orphanet rare diseases and associated genes

A rare, genetic, primary immunodeficiency disease characterized by increased susceptibility to recurrent, usually severe, infections (particularly by Neisseria meningitidis, Haemophilus influenzae and Streptococcus pneumoniae), typically manifesting as otitis, sinusitis, bronchitis, pneumonia, and/or meningitis. Autoimmune disease (e.g. systemic lupus erythematosus, glomerulonephritis) and atypical hemolytic uremic syndrome may be associated. Laboratory serum analysis reveals, in addition to diminished or undetectable complement factor I, variably decreased complement C3, complement factor B and complement factor H.

Associated genes (1):
- CFI (complement factor I): disease-causing germline mutation(s)

Identifier: ORPHA:200418
Parent terms: is a Immunodeficiency due to a complement regulatory deficiency
